# potassium ion binding

Organism: Arabidopsis thaliana
Source: Gene Ontology annotations
Aspect: molecular function
Evidence codes: IDA direct assay; IEA electronic annotation

Binding to a potassium ion (K+).

Genes annotated directly (3):
- PKP-ALPHA (Pyruvate kinase family protein): enables, IDA PMID:17557808; IEA
- PKP-BETA1 (plastidic pyruvate kinase beta subunit 1): enables, IDA PMID:17557808; IEA
- PKp3 (plastidial pyruvate kinase 3): enables, IDA PMID:17557808; IEA

Genes annotated directly: enables, IEA (12):
AT1G78010, AT2G36580, AT3G04050, AT3G25960, AT3G49160, AT3G52990, AT3G55650, AT3G55810, AT4G26390, AT5G08570, AT5G56350, AT5G63680

Identifier: GO:0030955
Synonyms: K ion binding
Parent terms: is a alkali metal ion binding
